Organism: Homo sapiens
Source: miEAA, NPInter mature

microRNAs (18):
- hsa-miR-1183
- hsa-miR-135b-3p
- hsa-miR-193b-3p
- hsa-miR-3145-3p
- hsa-miR-330-3p
- hsa-miR-378a-3p
- hsa-miR-452-3p
- hsa-miR-489-3p
- hsa-miR-495-3p
- hsa-miR-512-3p
- hsa-miR-519a-3p
- hsa-miR-519b-3p
- hsa-miR-519c-3p
- hsa-miR-548g-3p
- hsa-miR-548t-5p
- hsa-miR-568
- hsa-miR-5688
- hsa-miR-6835-3p

microRNA set: SMAD9
